Helsmoortel-Van Der Aa syndrome
Rattus norvegicus, Alliance of Genome Resources disease annotations

An autosomal dominant intellectual developmental disorder that has material basis in an autosomal dominant mutation of the ADNP gene on chromosome 20q13.13.

Identifier: DOID:0070058
Synonyms: ADNP-RELATED CONDITION; ADNP-RELATED DISORDERS; ADNP-RELATED MULTIPLE CONGENITAL ANOMALIES - INTELLECTUAL DISABILITY - AUTISM SPECTRUM DISORDER; ADNP-related syndromic intellectual disability-autism spectrum disorder; ADNP syndrome; autosomal dominant mental retardation 28
Parent terms: is a autosomal dominant intellectual developmental disorder
Evidence codes: IEA electronic annotation

Associated genes (1):
- Adnp (activity-dependent neuroprotector homeobox): implicated via orthology, IEA based on ADNP (Hsa), Adnp (Mmu)
